Organism: Mus musculus
Source: MSigDB 2026.2.Mm, Mammalian Phenotype Ontology

Members (25):
Gsx2, Ebf2, Nxnl2, Npc1, Gdf11, Fst, Chd7, Bbs1, Lgals1, Or2b4, Zeb1, B3gnt2, H2bc21, Ascl1, Casp3, Atf5, Chl1, Npy1r, Carns1, Bbs4, Cnga2, Cetn2, Npy2r, Fezf1, Cckar

Gene set: MP_ABNORMAL_OLFACTORY_SENSORY_NEURON_MORPHOLOGY
any structural anomaly of the neurons in the olfactory epithelium that are activated by specific odorants
Exact source: MP:0006092
